# Wilson-Turner syndrome

Organism: Homo sapiens
Source: Alliance of Genome Resources disease annotations
Evidence codes: IAGP association of genotype and phenotype; IEA electronic annotation

A syndromic X-linked intellectual disability characterized by intellectual disability, truncal obesity, gynecomastia, hypogonadism, dysmorphic facial features, and short stature that has material basis in hemizygous mutation in the LAS1L gene on chromosome Xq12.

Associated genes (2):
- HDAC8 (histone deacetylase 8): implicated, IAGP PMID:22889856
- LAS1L (LAS1 like ribosome biogenesis factor): implicated, IAGP | implicated via orthology, IEA based on LAS1 (Sce)

Identifier: DOID:0060814
Synonyms: LAS1L-RELATED CONDITION; MRXS6; MRXSWT; syndromic X-linked intellectual developmental disorder, Wilson-Turner type; syndromic X-linked mental retardation 6; Wilson Turner mental retardation syndrome
Parent terms: is a syndromic X-linked intellectual disability; is a X-linked recessive disease; is a gynecomastia; is a syndrome; is a obesity
